Organism: Homo sapiens
Source: Harmonizome dataset GWAS Catalog SNP-Phenotype Associations
Set type: phenotype
Association: gene-phenotype associations by manual GWAS curation
Measurement: genetic association by data aggregation from genome-wide association and other genetic association studies

Genes (9):
- FSHR (follicle stimulating hormone receptor)
- TTC7A (tetratricopeptide repeat domain 7A)
- PTGFRN (prostaglandin F2 receptor inhibitor)
- LRP1B (LDL receptor related protein 1B)
- RMDN2 (regulator of microtubule dynamics 2)
- AOPEP (aminopeptidase O (putative))
- GLI2 (GLI family zinc finger 2)
- CELA2A (chymotrypsin like elastase 2A)
- CNNM3 (cyclin and CBS domain divalent metal cation transport mediator 3)

Gene set: Erectile dysfunction and prostate cancer treatment
Link: https://www.ebi.ac.uk/gwas/search?query=Erectile dysfunction and prostate cancer treatment
